GO term: hydroxymethylglutaryl-CoA synthase activity
Species: Arabidopsis thaliana
Database: Gene Ontology annotations
Description: Catalysis of the reaction: acetoacetyl-CoA + acetyl-CoA + H2O = (S)-3-hydroxy-3-methylglutaryl-CoA + CoA + H+.
Identifier: GO:0004421
Parent terms: is a acyltransferase activity, acyl groups converted into alkyl on transfer
Aspect: molecular function
Evidence codes: IBA biological aspect of ancestor; IEA electronic annotation; ISS sequence or structural similarity

Genes annotated directly (1):
- HMGS (hydroxymethylglutaryl-CoA synthase / HMG-CoA synthase / 3-hydroxy-3-methylglutaryl coenzyme A synthase): enables, IEA; IBA; ISS PMID:8566777
